type 1 parathyroid hormone receptor binding
Mus musculus, Gene Ontology annotations

Binding to a type 1 parathyroid hormone receptor.

Identifier: GO:0031857
Parent terms: is a parathyroid hormone receptor binding
Aspect: molecular function
Evidence codes: IEA electronic annotation; ISO sequence orthology

Genes annotated directly (1):
- Pth (parathyroid hormone): enables, ISO; IEA
